Regulator: Mllt1 (myeloid/lymphoid or mixed-lineage leukemia; translocated to, 1)
Species: Mus musculus
Database: RegNetwork

Targets (3):
Btk Dot1l Rnf2
